GO term: DNA endonuclease activity
Species: Bos taurus
Database: Gene Ontology annotations
Description: Catalysis of the cleavage of ester linkages within deoxyribonucleic acid by creating internal breaks.
Identifier: GO:0004520
Synonyms: endodeoxyribonuclease activity
Parent terms: is a endonuclease activity; is a DNA nuclease activity
Child terms with annotated genes: single-stranded DNA endonuclease activity (6); DNA-(apurinic or apyrimidinic site) endonuclease activity (15); DNA endonuclease activity, producing 5'-phosphomonoesters (11); DNA endonuclease activity, producing 3'-phosphomonoesters (7); deoxyribonuclease (pyrimidine dimer) activity (2); flap endonuclease activity (6); double-stranded DNA endonuclease activity (1)
Aspect: molecular function
Evidence codes: IBA biological aspect of ancestor; IEA electronic annotation; ISS sequence or structural similarity

Genes annotated directly (12):
- ANKLE1 (ankyrin repeat and LEM domain containing 1): enables, IBA
- APLF (aprataxin and PNKP like factor): enables, ISS
- EME2 (essential meiotic structure-specific endonuclease subunit 2): contributes to, IEA
- ENDOG (endonuclease G): enables, ISS; IBA
- EXOG (exo/endonuclease G): enables, IBA
- MLH1 (mutL homolog 1): contributes to, IBA; IEA
- MUS81 (MUS81 structure-specific endonuclease subunit): contributes to, IEA
- NME1 (non-metastatic cells 1, protein (NM23A) expressed in): enables, ISS; IEA
- PMS2 (PMS1 homolog 2, mismatch repair system component): contributes to, IBA
- TATDN1 (TatD DNase domain containing 1): enables, IEA; ISS
- UCHL3 (ubiquitin C-terminal hydrolase L3): enables, ISS
- ZRANB3 (zinc finger RANBP2-type containing 3): enables, ISS; IBA; IEA

Genes annotated directly: enables, IEA (5):
MRE11, DNASE2B, N4BP2, ERCC4, DFFB

Further genes annotated to more specific terms (33):
- ALKBH1 (alkB homolog 1, histone H2A dioxygenase)
- APEX1 (apurinic/apyrimidinic endodeoxyribonuclease 1)
- APEX2 (apurinic/apyrimidinic endodeoxyribonuclease 2)
- ASTE1 (asteroid homolog 1)
- DCLRE1C (DNA cross-link repair 1C)
- DICER1 (dicer 1, ribonuclease III)
- DNA2 (DNA replication helicase/nuclease 2)
- DNASE1 (deoxyribonuclease 1)
- DNASE1L1 (deoxyribonuclease 1 like 1)
- DNASE1L3 (deoxyribonuclease 1L3)
- DNASE2 (deoxyribonuclease 2, lysosomal)
- EME1 (essential meiotic structure-specific endonuclease 1)
- ENDOV (endonuclease V)
- ERCC1 (ERCC excision repair 1, endonuclease non-catalytic subunit)
- EXO1 (exonuclease 1)
- FEN1 (flap structure-specific endonuclease 1)
- GEN1 (GEN1 Holliday junction 5' flap endonuclease)
- HMGA2 (high mobility group AT-hook 2)
- NEIL1 (nei like DNA glycosylase 1)
- NEIL2 (nei like DNA glycosylase 2)
- NEIL3 (nei like DNA glycosylase 3)
- NTHL1 (nth like DNA glycosylase 1)
- OGG1 (8-oxoguanine DNA glycosylase)
- POLB (DNA polymerase beta)
- RAD50 (RAD50 double strand break repair protein)
- RAD51C (RAD51 paralog C)
- RAG1 (recombination activating 1)
- RPS3 (ribosomal protein S3)
- SLX1A (structure-specific endonuclease subunit SLX1A)
- SND1 (staphylococcal nuclease and tudor domain containing 1)
- TATDN3 (TatD DNase domain containing 3)
- XRCC5 (X-ray repair cross complementing 5)
- XRCC6 (X-ray repair cross complementing 6)
